Organism: Drosophila melanogaster
Source: Gene Ontology annotations
Aspect: biological process
Evidence codes: IBA biological aspect of ancestor; IMP mutant phenotype

Genes annotated directly (2):
- cv-c (crossveinless c): involved in, IMP PMID:17021037
- CG13293 (uncharacterized protein): involved in, IBA

GO term: negative regulation of Rho protein signal transduction
Any process that stops, prevents, or reduces the frequency, rate or extent of Rho protein signal transduction.
Identifier: GO:0035024
Synonyms: down regulation of Rho protein signal transduction; down-regulation of Rho protein signal transduction; downregulation of Rho protein signal transduction
Parent terms: is a regulation of Rho protein signal transduction; is a negative regulation of small GTPase mediated signal transduction
Regulates: negatively regulates Rho protein signal transduction
